ASCL4 (achaete-scute family bHLH transcription factor 4)
Homo sapiens, ChEA3 tissue library, liver

Content: genes co-expressed with the factor in samples of this tissue

Co-expressed genes (300):
MRPL57P3 AC017035.2 AC073052.1 RPL23AP50 RP11-732A19.1 RP11-395L14.17 RP11-25L5.2 NDUFB4P9 RP11-694I15.7 DNM1P38 UGT2A2 GYG1P2 RPL7AP60 XXBAC-BPGBPG34I8.2 DADB-127H9.10 MTND3P1 CASQ2 MED28P1 RP11-98L5.5 SPDYE9 DAZ1 EXOC7P1 OR5P2 MRPL57P7 KB-1183D5.16
RP11-478H16.1 COL11A2P1 RP11-262M14.2 AIMP1P1 RP11-480O10.2 RP11-509P12.1 C4orf51 HELT RP11-534I8.1 RP11-157L3.11 COX6B1P3 AKIRIN1P2 RP1-200G19.1 ATP5MGL MIX23P1 RP11-707O23.5 RPS23P3 GOLGA6L17P PIWIL2 NLRP9 TMEM95 OR8D4 ZKSCAN8P2 RP11-618M23.1 RP11-221H10.2
RP11-68I18.2 RPLP1P11 SPDYE8 CTD-3236F5.1 RP11-96F8.1 RPF2P1 MRPL9P1 PHB1P5 GOT2P5 AC002519.6 H2AZP5 RP11-97O12.3 MROH8 AC002542.2 ZNF285CP AADACL3 RP11-158C21.3 OR7E24 RP11-440D17.2 RP11-346I3.2 FABP2 CEP63 ADH5P2 RP11-3B7.7 DNAJC8P1
UCMA BSND CH17-140K24.5 LUZP6 RP11-295D4.7 ZNF821 HMGB3P17 KRT126P RP1-267D11.1 RP11-442P12.2 RP11-2H8.3 FABP7P1 CBLIF RP13-13A3.1 KB-1592A4.16 AC006539.6 RP11-384C12.1 RP1-152L7.8 DAMA-236L13.20 PLEKHG7 GCNT1P1 DHRS4L1 RP11-478C6.5 RP5-892G5.2 RP11-241K18.2
HNRNPA1P3 SAP18P3 OR7E55P TAS2R4 FOSL1P1 RP11-883G10.1 FAAP24 FTH1P27 SOX3 RPS26P45 RP11-347J14.4 RP11-5P18.1 PRAC1 MS4A5 PKD2L2 OR4F28P RP11-98D18.7 AC145212.2 ASZ1 ZNF75BP AC006026.9 RP11-707G14.8 PRLHR MAB21L1 ATP5PBP1
TAS2R14 RP11-490D19.8 RPL23AP66 ZNF287 TRIM48 OR11M1P CFAP141 NRTN RP11-882I15.1 TRAV41 RPL32P26 NPIPA5 HAUS1P1 RP1-102E24.6 NPIPB8 RP11-72M10.4 RP11-255E6.5 SUDS3P1 OR6A2 AC105052.1 RP11-112L18.1 IFNA20P RP11-223J15.2 ARX RP11-369K16.1
RP11-316J7.4 RP11-810D13.1 AC063976.2 RP11-1016B18.1 SFT2D3 CIBAR2 RP11-386G11.11 IQSEC3P1 GAPDHP45 HNRNPCP8 RP11-57C19.6 PRELID1P3 HSPA8P16 RP11-31H5.1 KCNJ13 RP11-802O23.4 AF196972.3 TPRKBP2 CH17-125A10.1 TSSK3 RP11-89K10.2 AC026369.1 GPHRA AC018463.4 ETV7
RP1-20N2.7 TVP23C RP11-1281K21.3 POM121B SLU7 ATP4B GPR82 DET1 DHFR2 RP11-253I19.4 BCRP6 OR7E158P ARL4AP1 CRX SCB-64M4.1 RPL21P4 GRIA4 RP11-430K21.2 MSS51 GLULP5 CHIAP3 MROH7 RIIAD1 RRN3P3 POM121L9P
SCOCP1 AC007312.3 FAM234B TCHHL1 SPDYE11 USP6 ST6GAL2 C2CD3 CTC-422A18.1 FERRY3 METTL18 ST13P21 NUFIP1 CCDC85A ZRSR2 AF165138.7 SHCBP1L DDX53 NXPE4 RBISP1 BEX5 NPM1P2 TPTE2P2 ANGPTL5 EEF1B2P7
VAMP2 NDUFA3P4 RP11-927P21.8 CYP4F36P RP11-80N2.2 IFTAP OR5M14P LEKR1 LIPT1 ZNF840P RPSAP16 RP11-728K20.1 CPA2 AC006335.11 SPACA4 TRAV35 ZRSR2P1 FRG1CP PHF5AP1 SLC35G5 CTXN3 ZNF536 RP11-34P13.16 OR2S2 ZNF616
RP11-122G18.9 EEF1AKMT3 PMS2P2 CA5BP1 FHL5 SLC2A4 CDKL1 RP11-109L13.1 CTD-2568A17.1 GLYCAM1 IL5 RP11-459D20.1 RP1-290I10.2 CTD-2501B8.1 APOBEC2 CTD-3148I10.9 RP11-757G14.3 CACNA1A HDC SYN1 RP11-270B14.1 NUDT19P5 RP11-432F4.2 EIF2S2P2 RP1-97D16.1
SERBP1P5 RPL21P54 MTND5P23 ZNF844 RP11-126O22.10 WDR74 IFT57 FAM110D CTD-2110K23.1 RP11-212D19.4 RP11-512F24.1 SYS1-DBNDD2 RP11-184I16.3 RP11-444E17.6 FOXP2 FSD1L RP11-325E5.4 RP11-498D10.8 RPL7AP64 RP11-588F10.1 AMER3 RP11-316K19.3 KCNK6 SOX10 AADACL4
